Organism: Mus musculus
Source: miEAA, miRPathDB GO Biological process mature

microRNAs (1):
- mmu-miR-3062-5p

microRNA set: pteridine-containing compound metabolic process
